microRNA set: ER to Golgi transport vesicle membrane (GO:0012507)
Species: Mus musculus
Database: miEAA, GO Annotations indirect mature

microRNAs (3):
- mmu-miR-190a-5p
- mmu-miR-223-3p
- mmu-miR-425-5p
